Organism: Mus musculus
Source: Gene Ontology annotations
Aspect: biological process
Evidence codes: IDA direct assay; IEA electronic annotation; ISO sequence orthology

Genes annotated directly (2):
- Idh2 (isocitrate dehydrogenase 2 (NADP+), mitochondrial): involved in, ISO; IEA
- Atp1b2 (ATPase, Na+/K+ transporting, beta 2 polypeptide): involved in, IDA PMID:12887597

Further genes annotated to more specific terms (5):
- Cers2 (ceramide synthase 2)
- Ptger2 (prostaglandin E receptor 2 (subtype EP2))
- Fas (Fas cell surface death receptor)
- Bmerb1 (bMERB domain containing 1)
- Stap1 (signal transducing adaptor family member 1)

GO term: negative regulation of glial cell migration
Any process that stops, prevents or reduces the frequency, rate or extent of glial cell migration.
Identifier: GO:1903976
Synonyms: down regulation of glia cell migration; down regulation of glial cell migration; down-regulation of glia cell migration; down-regulation of glial cell migration; downregulation of glia cell migration; downregulation of glial cell migration
Parent terms: is a negative regulation of cell migration; is a regulation of glial cell migration
Regulates: negatively regulates glial cell migration
Child terms with annotated genes: negative regulation of cell motility involved in cerebral cortex radial glia guided migration (1); negative regulation of Schwann cell migration (2); negative regulation of microglial cell migration (2)
